PMC5828413 F2
Homo sapiens, Enrichr library PFOCR Pathways 2023

Study: PMC5828413
Set type: genes read from a pathway figure of a published paper
Resource: https://pfocr.wikipathways.org/

Genes (73):
ATIC, ENO3, CYP17A1, MTHFR, MELK, ADCY1, LDHAL6B, HS3ST2, NALCN, NMNAT2, PGK2, C5orf47, PAPPA2, ADCY2, 4930524B15RIK, PCSK2, MYH7, ACSBG2, NDST3, DAP, GSTO2, CYP21A2, FMN2, ADSL, GAD2,
RASD2, AHCY, RRM2, PNLIPRP3, DDOST, WDR12, RPE, COX6A2, HSD3B1, MYH11, HSD3B2, ACSL6, AGT, RRM1, HS6ST3, CKM, PLCE1, PGAM2, MGAT2, NMRK2, DNMT1, PPP2R2C, PDXP, PYGM, FBP2,
GGH, NOS3, CYP21A1, CA3, SCD5, DGKB, GART, CKMT2, PAICS, GMPS, UMPS, CYP19A1, AGPAT4, DHFR, GLB1, POLE2, GRM7, FUT9, ITPKA, MAP4, AOC3, SYT2, TYMS
